Organism: Homo sapiens
Source: ChEA3 tissue library, cervix
Content: genes co-expressed with the factor in samples of this tissue

Co-expressed genes (300):
SYPL2, CD70, CTSZ, CA11, NPY4R, NPTX1, NXPH4, ENTPD2, HOXD9, NPY4R2, SYT7, FAM229A, SLC43A3, PRRT1, UNC5CL, ISM1, ASIC3, ECEL1, CDK18, INPP5J, MAGEA12, HOXD11, DNMT3B, DRC4, TLE2,
RP5-875O13.7, TLE6, BPIFA2, PCYOX1L, IGSF8, HOXB5, MIR1199, CTD-2583A14.11, PAGE1, HOXD10, NR1H3, WNT6, BPIFB4, SIGMAR1, CKMT1A, TRIM3, CKMT1B, HOXC6, ZMYM3, LAMA1, HHIPL2, SLC4A9, RTN2, CPT1B, P3H2,
CSAG4, GLI1, RP5-1052I5.2, EPOR, S1PR5, ATP2A1, MMP15, ACO2, AC023491.2, BSG, METAP1D, LYG1, NLGN2, ACTL8, DLX3, DHRS11, MT-ND3, CCER2, DISP1, FKBP10, TMEM63B, STOX2, CRYBB3, HYAL1, AC090945.1,
SLC25A35, HOXD4, YJEFN3, FAM220CP, GCGR, ROGDI, SLC7A5, MDC1, REEP6, SMIM45, FBXO41, NPRL2, CHAD, GAS2L2, USP2, DLX1, PSEN2, RSAD1, ANKRD13B, LPCAT3, HOXB6, POMGNT1, CDH24, CLDND2, RP11-520B13.8,
HPD, RPRM, CXXC1, TMEM37, AC007386.3, TSEN54, RP11-430K21.2, ESPNP, RP11-638I8.1, PAQR6, ATAT1, LRFN1, APLP1, SGCA, CRELD1, SLC25A28, RAB17, LGALS3BP, NIPSNAP1, ABHD6, MAPK4, TMEM94, FAM167B, OAF, POLRMTP1,
AMIGO1, MAPK11, OTOF, CCDC137, SH3GL2, PDXP, UNC5A, MLF2, C1QL4, AF277315.13, RP11-313M3.1, BCRP6, LDB1, C6orf136, SDF2L1, TMEM120A, ADORA1, TSSK3, MATCAP1, CHCHD10, PPIB, ANKRD23, GPIHBP1, TBC1D3, L1CAM,
ADAMTSL5, TNNI3, ACSF2, FOXN4, SLC3A2, ELOVL3, DNAJC6, PON2, TMEM147, HCN3, FYN, ABCG4, PPT2-EGFL8, FGFR4, KREMEN2, FAM131C, AKAP17A, ATP6AP1, GALNT6, RP11-381E24.1, DMAP1, ZNF831, SOHLH2, DNAAF3, MTCO3P22,
FAM234A, MPV17L2, LPCAT4, OLFM2, VAMP1, CDCA3, RP4-740C4.5, PARP3, HRCT1, ZNF692, SYNGAP1, PSRC1, IP6K2, DLG4, NFE2L3P1, ICAM5, VN1R51P, PPM1J, SEC61A2, RP11-342M3.2, ALG3, SLC5A6, PRPF40B, DGKD, SNCG,
P2RY6, CLK2, DNMT3L, TMEM177, HOMER2P1, CCNO, RGL3, PGAP2, G6PC3, ZGLP1, IL11RA, ATG4B, GTF2H4, FBLN2, MRPL55, AC009336.19, ARRB2, EVI5L, AGER, PLIN1, PPFIA3, FOXO6, MT-ND4, CD19, RASSF1,
SNRNP25, PSD2, RP11-446E24.4, MSTO2P, ZNF589, LPAR2, DPAGT1, RP11-251G23.2, CH507-9B2.2, CBX2, PPOX, ZNF691, GALT, RPS27P25, MT-ND6, CTD-3148I10.9, TAS2R5, PODXL2, SORCS2, TFAP2A, KIF2C, C1QTNF6, SIRT3, HOXC9, SYNGR3,
ERG, P2RX5, RBPMS2, RBP5, GAMT, GEMIN8P4, SAXO4, HSPB7, CELSR2, ZNF76, ATN1, CTAGE3P, HOXC11, RTN4R, PGP, TMEM205, FBXO44, MT-ATP6, ADGRB2, GPC2, IGLVIVOR22-1, MOGS, QRICH1, KLF2P1, CH507-396I9.7,
UBE2O, RNPS1, YIF1B, STIMATE-MUSTN1, RP11-261C10.7, ZBTB5, GOLGA8UP, BCL6B, OVGP1, ADM5, ENPEP, CLSTN3, GPR37, RP11-361M4.1, UCN, SYCE3, SOX12, FHIP1B, AL034550.1, MSH5-SAPCD1, MT-CYB, COASY, ANKRD39, DHRS13, MNX1

Transcription factor: HOXC4 (homeobox C4)
